Organism: Rattus norvegicus
Source: Rat Genome Database disease ontology annotations
Evidence codes: ISO sequence orthology; ISS sequence or structural similarity

Genes annotated directly (1):
- Smoc1 (SPARC related modular calcium binding 1): ISO from CTD; ISO from OMIM; ISO from ClinVar PMID:16199547; 1 more

Disease: microphthalmia with limb anomalies
A syndrome that is characterized by autosomal recessive inheritance of bilateral or unilateral clinical anophthalmia or microphthalmia and synostosis, syndactyly, oligodactyly and/or polydactyly that has material basis in homozygous mutation in the SMOC1 gene on chromosome 14q24.
Identifier: DOID:0060861
Synonyms: anophthalmia-syndactyly; anophthalmia-syndactyly syndrome; anophthalmia Waardenburg syndrome; Anophthalmos-syndactyly; anophthalmos with limb anomalies; MLA
Parent terms: is a autosomal recessive disease; is a Waardenburg syndrome
